PMC5815852-elife-30842-fig2-data6.xls-up To 90 Mg kg-Unnamed 1
Homo sapiens, Enrichr library Rummagene signatures

Study: PMC5815852
Set type: gene sets mined from supplementary tables of open-access papers
Resource: https://rummagene.com/

Labelled up (295):
ABCG1 ACKR5 ADAMTS2 ADAMTSL2 ADAP2 ADAR ADGRE1 ADRA2A ADSS1 AGRN AIF1 AKR1A1 AKR1B1 ANKLE2 ANXA6 APOBEC1 APOBR APP ARRB2 ASB13 ASB2 AXL BCKDHA BMP4 BOK
BST2 C1QA C1QB C1QC C2 C4A C4B C4B_2 CALHM6 CAMK1 CAMK2N1 CAV1 CAVIN2 CCDC85B CD14 CD177 CD274 CD300LG CD48 CD68 CD86 CDC42BPB CDKN1C CEBPB CENPB
CFL1 CHI3L1 CHMP4B CHMP4BP1 CHST15 CIRBP CKB CLDN5 CLEC4D CLEC6A CMPK2 COL16A1 COL4A1 COPS8 COQ2 CP CTSZ CXCL10 CXCL9 CYGB CYP1B1 DAXX DBNL DES DHX58
DOLK DPP7 DUSP28 ECM1 EDNRA EDNRB EFEMP2 EHD4 EIF2AK2 EMP1 ENG EPSTI1 ETFRF1 EXT2 F2R FAM114A2 FBLIM1 FCGR1A FCGR1BP FCGRT FERMT2 FEZ2 FKBP5 FKBP9 FLT1
GADD45B GAS6 GBA1 GBP1 GBP2 GBP3 GNS GPC1 GPX3 GRN H1-2 H6PD HAP1 HCAR2 HCAR3 HCST HDC HELZ2 HEXB HEY1 HGSNAT HK3 HMGCS2 HMOX1 HPGD
HSD17B12 HSH2D ID1 IER3 IFI27 IFI27L1 IFI27L2 IFI35 IFIT2 IFIT3 IFITM2 IFITM3 IL15 IL18 IL1B ING4 IRF1 IRF7 ISYNA1 ITGA2B ITGAD JAML JUNB KANK3 KAZALD1
KLF9 LAMB2 LAMP1 LBP LGALS3 LGALS3BP LGALS9 LGALS9B LGALS9C LGMN LIPA LOXL1 LPL LRP4 LST1 LY86 LZTS2 MAN2A1 MAP3K8 MAPKAPK2 MERTK MGP MGST1 MLKL MMP13
MMP14 MMP9 MMRN2 MRAP MVB12A MVP MX1 MX2 MYD88 NDRG1 NEU1 NKX2-3 NOD1 NOTCH1 NPC2 OAS1 OAS2 OASL OGFR OSMR P2RY13 P2RY6 PALLD PARP14 PDGFRA
PDLIM3 PDLIM4 PGD PGLYRP1 PHF11 PLA2G15 PLA2G7 PLD1 PLD3 PLEK PLVAP PNPLA1 PRELP PSAP PSMB1 PSMB10 PSME1 PTPRB RAMP2 RAPGEF3 RAPGEF5 RBBP9 RCAN1 RIGI RILPL1
RNF103 RTP4 S100A13 SAMHD1 SCAMP2 SCARF2 SCT SDC3 SDHAF1 SEMA3F SERPINA3 SERPING1 SH3BP2 SIGLEC1 SIGLEC24P SIGLECL1 SIRPA SLAMF9 SLC11A1 SLC15A3 SLC16A9 SLC1A3 SLC29A3 SLC2A6 SLCO2A1
SLCO2B1 SNX10 SOCS3 SORL1 SP100 SPIC SPRED1 STARD5 STAT1 STAT2 SULT1A1 SULT1A2 SULT1A3 SULT1A4 TAP1 TCIM TCIRG1 TCN2 TGFB1 TGFBI TGM2 THBS2 THEMIS2 THOC6 TIMD4
TLR7 TMEM176A TMEM184B TMEM51 TMEM86A TNFSF13B TNXA TNXB TRAFD1 TREML4 TREX1 UACA UBA7 UNC93B1 USP18 USP41P VASN VPS37B VWA5A XDH
